# membrane assembly

Organism: Arabidopsis thaliana
Source: Gene Ontology annotations
Aspect: biological process
Evidence codes: IBA biological aspect of ancestor

The aggregation, arrangement and bonding together of a set of components to form a membrane.

Genes annotated directly (1):
- AT1G21790 (TRAM, LAG1 and CLN8 (TLC) lipid-sensing domain containing protein): involved in, IBA

Further genes annotated to more specific terms (6):
SNF7.1 SNF7.2 VPS20.1 VPS20.2 VPS60.1 VPS60.2

Identifier: GO:0071709
Parent terms: is a cellular component assembly; is a membrane organization; part of membrane biogenesis
Child terms with annotated genes: nuclear membrane reassembly (6)
